Organism: Mus musculus
Source: Gene Ontology annotations
Aspect: cellular component
Evidence codes: IBA biological aspect of ancestor; IDA direct assay; IEA electronic annotation; ISO sequence orthology

Genes annotated directly (2):
- Cd74 (CD74 antigen (invariant polypeptide of major histocompatibility complex, class II antigen-associated)): part of, IDA PMID:12782713; IDA PMID:18056708; IEA; ISO
- Cd44 (CD44 antigen): part of, IDA PMID:17045821; IDA PMID:18056708; IBA; ISO

GO term: macrophage migration inhibitory factor receptor complex
A protein complex that binds macrophage migration inhibitory factor. Comprises CD74 and CD44 cell surface proteins.
Identifier: GO:0035692
Parent terms: is a signaling receptor complex
